Organism: Homo sapiens
Source: Enrichr library Rummagene transcription factors
Set type: gene sets mined from supplementary tables of open-access papers
Resource: https://rummagene.com/

Genes (13):
- ALOX5AP (arachidonate 5-lipoxygenase activating protein)
- CYP1A1 (cytochrome P450 family 1 subfamily A member 1)
- CYP1A2 (cytochrome P450 family 1 subfamily A member 2)
- CYP2C18 (cytochrome P450 family 2 subfamily C member 18)
- CYP2C19 (cytochrome P450 family 2 subfamily C member 19)
- CYP2C9 (cytochrome P450 family 2 subfamily C member 9)
- CYP2E1 (cytochrome P450 family 2 subfamily E member 1)
- CYP2J2 (cytochrome P450 family 2 subfamily J member 2)
- CYP2S1 (cytochrome P450 family 2 subfamily S member 1)
- CYP4F3 (cytochrome P450 family 4 subfamily F member 3)
- LTA4H (leukotriene A4 hydrolase)
- LTB4R (leukotriene B4 receptor)
- MT-CO2 (mitochondrially encoded cytochrome c oxidase II)

Gene set: PMC7497168-FSB2-34-10640-s004.xlsx-Supplemental Table 1 SNPs MAF 0-Gene MAF
Study: PMC7497168
